Disease: nemaline myopathy
Species: Mus musculus
Database: Rat Genome Database disease ontology annotations
Description: A congenital myopathy characterized by generally non-progressive muscle weakness of varying severity and problems with the tone and contraction of skeletal muscles. The muscle cells contain abnormal clumps of threadlike material called nemaline bodies.
Identifier: DOID:3191
Synonyms: nemaline body disease; nemaline myopathies; nemaline rod disease; nemaline rod myopathy; Rod Body Disease; Rod-Body Myopathies
Parent terms: is a congenital myopathy
Child terms with annotated genes: Klippel-Feil syndrome 4 (1); congenital myopathy 4B (2); nemaline myopathy 3 (1); nemaline myopathy 2 (4); nemaline myopathy 9 (1); nemaline myopathy 8 (1); nemaline myopathy 10 (1); nemaline myopathy 11 (1); nemaline myopathy 7 (1); nemaline myopathy 6 (1); Myopathy, Actin, Congenital, with Excess of Thin Myofilaments (1); Intranuclear Rod Myopathy (1); nemaline myopathy 5 (2)
Evidence codes: IAGP association of genotype and phenotype; ISO sequence orthology

Genes annotated directly (7):
- Neb (nebulin): ISO from ClinVar PMID:12207938; ISO from ClinVar PMID:16199547
- Flnc (filamin C, gamma): ISO from ClinVar PMID:25741868
- Ankrd1 (ankyrin repeat domain 1): ISO PMID:14516314
- Acta1 (actin alpha 1, skeletal muscle): ISO from ClinVar PMID:19562689
- Tpm2 (tropomyosin 2, beta): ISO from ClinVar PMID:25741868
- Klhl41 (kelch-like 41): IAGP from MouseDO
- Mypn (myopalladin): ISO from ClinVar PMID:25741868

Further genes annotated to more specific terms (11):
Tnnt1, Rif1, Cfl2, Casr, Mvk, Klhl40, Selenon, Myo18b, Lmod3, Tpm3, Kbtbd13
